regulation of cardiac muscle cell action potential
Homo sapiens, Gene Ontology annotations

Any process that modulates the frequency, rate or extent of action potential creation, propagation or termination in a cardiac muscle cell. This typically occurs via modulation of the activity or expression of voltage-gated ion channels.

Identifier: GO:0098901
Parent terms: is a regulation of action potential
Regulates: regulates cardiac muscle cell action potential
Child terms with annotated genes: regulation of AV node cell action potential (4); regulation of bundle of His cell action potential (2); regulation of Purkinje myocyte action potential (1); regulation of SA node cell action potential (6); regulation of cardiac muscle cell action potential involved in regulation of contraction (8); regulation of atrial cardiac muscle cell action potential (4); regulation of ventricular cardiac muscle cell action potential (12)
Aspect: biological process
Evidence codes: IEA electronic annotation; IMP mutant phenotype; ISS sequence or structural similarity; TAS traceable author statement

Genes annotated directly (6):
- CALM1 (calmodulin 1): involved in, IMP PMID:31454269
- CALM3 (calmodulin 3): involved in, IMP PMID:31454269
- CAMK2D (calcium/calmodulin dependent protein kinase II delta): involved in, ISS
- NOS1AP (nitric oxide synthase 1 adaptor protein): involved in, TAS PMID:24665357; ISS PMID:18337493
- SLC4A3 (solute carrier family 4 member 3): involved in, IMP PMID:29167417
- TMEM161B (transmembrane protein 161B): involved in, ISS; IEA

Further genes annotated to more specific terms (25):
AKAP9 ANK2 ATP2A2 BIN1 CACNA1C CAV1 CAV3 CTNNA3 CXADR DLG1 DSC2 DSG2 DSP FGF13 GJA5 HCN1 HCN3 HCN4 JUP MIR208A PKP2 RANGRF RYR2 TBX18 TRPM4
